CXXC5 (CXXC finger protein 5)
Homo sapiens, ChEA3 tissue library, all tissues

Content: genes co-expressed with the factor in samples of this tissue

Co-expressed genes (300):
FAM89B, IGHJ2P, STMN3, DNAJB2, SLC22A17, SSBP4, DPP7, LMTK3, PPDPF, GDI1, MAPK8IP1, PIP5K1C, PFKL, SYNGR1, NOXA1, ZFP36L2, CTXN1, CNIH2, ARL8A, CELSR2, APLP1, NRXN2, ROGDI, MTSS2, EGFL7,
AVP, C11orf68, AGAP3, CDIPT, BAALC, DYNLL2, BSPRY, CBFA2T3, PDZD4, CLIP2, ABCA2, MLLT1, CADM4, ADORA1, THRA, BRSK1, BIN1, TBC1D9B, CERS1, KNDC1, KCNQ2, SLC25A29, HCN2, PAQR6, ZSCAN18,
CADM3, MAPRE3, NHERF1, GNAS, TLE5, STUB1, DLG4, CENPB, ATP6V0C, FAM30B, DDAH2, SYN1, CACNG7, METRN, DIRAS1, TOM1L2, PTOV1, HDAC5, EPB41L1, CLIP3, SLC8A2, CTNND2, ASPNAT, RALGDS, GRINA,
ITPK1, GABRD, TPT1P1, ITM2C, GDF1, ABHD12, KCNC3, MXD4, RP5-1187M17.10, PALM, RAB11B, CRTC1, TCEAL3, FAM20C, EEF1A2, MAP1S, GNAO1, B3GAT1, ARVCF, VAMP2, CACNG4, NCDN, DTX3, ACAP3, PRKAR1B,
ZIC1, GNB1, PACS2, MDGA1, DDR1, CPLX1, PCDHGC3, MAP1A, LINGO1, NYAP1, FAM131B, IGSF8, FAM30C, TCEA2, ADGRL1, MZT2B, EMID1, ARHGEF10L, NLGN2, KCNJ9, ADGRB2, TMEM151A, CIZ1, SPTBN4, DNM1,
CEND1, AHCYL1, TEF, NPDC1, SSBP3, ATP6AP1, PHYHIP, P4HTM, TSR3, LKAAEAR1, NDRG2, ME3, APC2, HPCAL1, MTURN, RIMS3, PPFIA4, RETREG2, CAPNS1, ZNF358, CLSTN3, STX1B, FAIM2, SH3GLB2, TPPP,
RAB40C, CTSF, MEGF8, KCNF1, LRRC4B, GABBR1, CCDC85B, ACADS, CA11, GRIK5, NCS1, SEZ6L2, PLEKHM2, ATN1, NACAD, SCN1B, SCAMP5, ARL6IP4, PTPA, CD81, HSPB1, GALNT9, MPG, FAM234A, OBSL1,
SEPTIN5, TTBK1, ATP1A3, SNCB, DOK7, SLC39A3, ZNF362, KIF1A, PLEKHB1, RNF187, PPFIA3, GPRC5B, LYNX1, ARHGEF17, PSD, BRSK2, TMEM151B, SYP, LHPP, TTYH3, REPIN1, PKD1, IQSEC3, MSRB2, OLFM2,
CALM3, KCNC1, RNF220, GNB2, ANXA9, DNPEP, GRIN1, FBXL16, ISOC2, TUBB4A, LGI3, PPP2R2C, PACSIN1, GAS7, ATP13A2, ME2P1, MAP6D1, STXBP1, CPLX2, MAPT, KIF5C, SLC17A7, RNF208, DBNDD1, FLYWCH1,
APBB1, JPH4, DYRK1B, LRP3, SLC25A6, ENHO, MAPK11, SEPTIN4, PTMS, KLHDC3, TMED9, CAMK2B, MAP3K10, IRF2BP1, SPINK2, NME4, HS6ST1, IGHJ1, TOLLIP, CHST1, UNC5A, B4GALNT4, SLC25A23, DNAJC5, MAF1,
AP2M1, PRKACA, SMARCD2, SMARCD3, ANO8, AP1B1, MAP7D1, F8A1, SRSF9, PIK3R2, ABHD8, SV2A, NDRG4, SRCIN1, PIANP, PGBD5, ATP1A2, DGKZ, ULK1, PNMA8B, RP11-295K3.1, SYT7, IGFBP2, BSN, MADD,
ELAVL3, CTSD, ULK3, PPP2R5B, MAPK8IP3, SCRN2, CD34, LEMD2, VAC14, BRAT1, FAM171A2, RALY, MACROH2A1, NFASC, KIF5A, SLC66A2, RTN4RL1, KCNT1, NPEPL1, H1-10, TBC1D9, ZNF428, RING1, FAM168A, PRRT2
